microRNA set: natural killer cell mediated immunity (GO:0002228)
Species: Homo sapiens
Database: miEAA, GO Annotations indirect mature

microRNAs (62):
- hsa-miR-26b-5p
- hsa-miR-519b-3p
- hsa-miR-17-5p
- hsa-miR-4276
- hsa-miR-20a-5p
- hsa-miR-519c-3p
- hsa-miR-335-5p
- hsa-miR-4779
- hsa-miR-183-5p
- hsa-miR-365a-3p
- hsa-miR-526b-3p
- hsa-miR-4641
- hsa-miR-151a-3p
- hsa-miR-20b-5p
- hsa-miR-5583-3p
- hsa-miR-6516-5p
- hsa-miR-7156-3p
- hsa-miR-6514-3p
- hsa-miR-500a-5p
- hsa-miR-6516-3p
- hsa-miR-5700
- hsa-miR-4499
- hsa-miR-501-5p
- hsa-miR-519d-3p
- hsa-miR-106a-3p
- hsa-miR-4633-5p
- hsa-miR-454-3p
- hsa-miR-1206
- hsa-miR-532-5p
- hsa-miR-130b-3p
- hsa-miR-99a-3p
- hsa-miR-4463
- hsa-miR-6512-3p
- hsa-miR-301a-3p
- hsa-miR-129-1-3p
- hsa-miR-129-2-3p
- hsa-miR-6720-5p
- hsa-miR-6811-3p
- hsa-miR-651-5p
- hsa-miR-106b-5p
- hsa-miR-130a-3p
- hsa-miR-1243
- hsa-miR-93-5p
- hsa-miR-3133
- hsa-miR-1301-3p
- hsa-miR-186-5p
- hsa-miR-5047
- hsa-miR-4295
- hsa-miR-106a-5p
- hsa-miR-519a-3p
- hsa-miR-4695-5p
- hsa-miR-301b-3p
- hsa-miR-99b-3p
- hsa-miR-365b-3p
- hsa-miR-1261
- hsa-miR-3121-5p
- hsa-miR-5094
- hsa-miR-4266
- hsa-miR-6796-3p
- hsa-miR-3666
- hsa-miR-5190
- hsa-miR-452-3p
